Gene set: MP:0006020 decreased tympanic ring size
Species: Mus musculus
Database: Enrichr library MGI Mammalian Phenotype 2017
Set type: genes associated with a phenotype

Genes (13):
Osr2, Foxc2, Tbx1, Pax9, Fgfr1, Tcof1, Dlx5, Hand2, Pitx1, Gja1, Rspo2, Chrd, Eya1
